Organism: Homo sapiens
Source: Harmonizome dataset GO Biological Process Annotations 2023
Set type: biological process
Association: gene-biological process associations from curated gene annotations
Measurement: association by literature curation

Genes (18):
POLR1C, SPTY2D1, RRN3, UBTFL1, TAF1C, TAF1B, TCOF1, UBTFL6, POLR2F, POLR1E, GTF2H1, RRN3P2, POLR1H, TAF1, UBTF, POLR2L, CAVIN1, NKX2-1

Gene set: transcription by RNA polymerase I
The synthesis of RNA from a DNA template by RNA polymerase I (RNAP I), originating at an RNAP I promoter. (Gene Ontology, GO_0006360)
Link: http://amigo.geneontology.org/amigo/term/GO_0006360
